Relations of Homo sapiens NCSTN in curated interaction databases, through Pathway Commons

NCSTN interacts with ABL1 (HPRD) [PMID 12021275]; ACTA1 (IntAct/BioGRID) [PMID 28514442, 33961781]; ADAM10 (IntAct) [PMID 30538620]; AHNAK2 (IntAct/BioGRID) [PMID 28514442]; ALDOA (IntAct/BioGRID) [PMID 26496610]; ALOX5 (IntAct/BioGRID) [PMID 28514442, 33961781]; APBB1 (HPRD) [PMID 14572442]; APH1A (IntAct/DIP/BioGRID/HPRD) [PMID 12297508, 12471034, 12857757, 14572442, 15257293, 15474363 and 6 more]; APH1B (BioGRID/HPRD) [PMID 12297508, 15474363]; APP (BIND/BioGRID/HPRD) [PMID 10993067, 16096062]; ATP1A1 (IntAct/BioGRID) [PMID 26496610]; ATP2A2 (IntAct/BioGRID) [PMID 26496610]; ATP5F1A (IntAct/BioGRID) [PMID 26496610]; ATP6V1A (IntAct) [PMID 21674799]; ATP6V1B1 (BioGRID) [PMID 21674799]; BACE1 (BIND/IntAct/BioGRID/HPRD) [PMID 12054507, 30538620]; BCAS2 (BioGRID) [PMID 22939629]; BLK (BioGRID) [PMID 33961781]; BSG (IntAct/BioGRID) [PMID 15890777, 26496610]; C1orf198 (BioGRID) [PMID 33961781]; CANX (IntAct/BioGRID) [PMID 29568061, 35271311]; CCDC6 (BioGRID) [PMID 32062451]; CCNF (BioGRID) [PMID 36114006]; CD81 (IntAct) [PMID 32900848]; CFTR (IntAct) [PMID 36012204].
NCSTN interacts with CLEC2B (BioGRID) [PMID 33961781]; CLPTM1L (IntAct/BioGRID) [PMID 26496610]; COMMD5 (BioGRID) [PMID 33961781]; CRNKL1 (IntAct/BioGRID) [PMID 26496610]; CSNK1G3 (BioGRID) [PMID 33961781]; CUL3 (BioGRID) [PMID 35563538]; DAG1 (IntAct/DIP) [PMID 18942891]; DLK1 (BioGRID) [PMID 33961781]; DNER (IntAct/DIP) [PMID 18942891]; DPF2 (BioGRID) [PMID 22939629]; DSG2 (IntAct/DIP) [PMID 18942891]; EBP (IntAct/BioGRID) [PMID 26496610]; EEF1A2 (IntAct/BioGRID) [PMID 28514442, 33961781]; EEPD1 (IntAct/BioGRID) [PMID 28514442, 33961781]; ELAVL1 (BioGRID) [PMID 19322201]; ELL2 (IntAct/BioGRID) [PMID 26496610]; EPHA2 (IntAct/BioGRID) [PMID 28514442]; ERLIN2 (IntAct/BioGRID) [PMID 22771797, 26496610]; ESYT2 (IntAct/BioGRID) [PMID 26496610]; EWSR1 (BioGRID) [PMID 24999758]; FAM111A (IntAct/BioGRID) [PMID 26496610]; FASTKD5 (IntAct/BioGRID) [PMID 26496610]; FBXO2 (BioGRID) [PMID 33961781]; FBXO6 (BioGRID) [PMID 22268729, 32409323]; FLOT2 (IntAct) [PMID 25893612].
NCSTN interacts with FTSJ3 (BioGRID) [PMID 22939629]; GAP43 (IntAct) [PMID 25893612]; GOLGA2 (IntAct) [PMID 18201567]; GSAP (BioGRID) [PMID 20811458]; GTF3C1 (BioGRID) [PMID 22939629]; HLA-DQB1 (BioGRID) [PMID 33961781]; HNRNPF (BioGRID) [PMID 26344197]; HNRNPR (BioGRID) [PMID 22939629]; HNRNPU (BioGRID) [PMID 22939629]; IK (BioGRID) [PMID 22939629]; IMMT (IntAct/BioGRID) [PMID 26496610]; KCNK3 (IntAct) [PMID 36012204]; KHDRBS1 (BioGRID) [PMID 26344197]; KLRD1 (BioGRID) [PMID 33961781]; LAMP1 (IntAct) [PMID 18201567]; LAMP2 (BioGRID) [PMID 22939629]; LGALS3 (BioGRID) [PMID 24755837]; LGALS9 (BioGRID) [PMID 31995728]; LMBR1L (BioGRID) [PMID 31073040]; LMNB1 (BioGRID) [PMID 22939629]; LRRC59 (BioGRID) [PMID 34079125]; MAD2L2 (BioGRID) [PMID 30022168]; MAGED2 (IntAct/BioGRID) [PMID 26496610]; MAGT1 (IntAct/BioGRID) [PMID 26496610]; MAPK9 (BioGRID) [PMID 18667537].
NCSTN interacts with MARCHF3 (BioGRID) [PMID 32614325]; MARCHF4 (BioGRID) [PMID 32614325]; MEPCE (BioGRID) [PMID 29845934]; MICAL1 (IntAct/BioGRID) [PMID 28514442, 33961781]; MMS19 (IntAct/BioGRID) [PMID 26496610]; MYBBP1A (BioGRID) [PMID 22939629]; NCAM1 (IntAct/BioGRID) [PMID 28514442]; NDUFA9 (IntAct) [PMID 20515039]; NDUFB5 (IntAct/BioGRID) [PMID 26496610]; NOP16 (BioGRID) [PMID 22939629]; NOP2 (BioGRID) [PMID 22939629]; NOP56 (BioGRID) [PMID 22939629]; NOP58 (BioGRID) [PMID 22939629]; NOTCH1 (BIND) [PMID 16096062]; NPC1 (BioGRID) [PMID 33144569]; NPR1 (IntAct/DIP) [PMID 18942891]; NTRK1 (BioGRID) [PMID 25921289]; NUMA1 (BioGRID) [PMID 22939629]; PAG1 (IntAct/BioGRID) [PMID 28514442]; PCDHA2 (BioGRID) [PMID 22939629]; PCM1 (BioGRID) [PMID 32062451]; PHGDH (BioGRID) [PMID 22939629]; PLD3 (BioGRID) [PMID 35007762]; PLD4 (BioGRID) [PMID 35007762]; PLXDC2 (IntAct/DIP) [PMID 18942891].
NCSTN interacts with PNKD (IntAct/BioGRID) [PMID 26496610]; PRNP (BioGRID) [PMID 36543142]; PRPF40A (BioGRID) [PMID 22939629]; PRPF6 (BioGRID) [PMID 22939629]; PRSS21 (IntAct/BioGRID) [PMID 26496610]; PSEN1 (BIND/IntAct/DIP/BioGRID/HPRD) [PMID 10993067, 12297508, 12471034, 14572442, 15257293, 15474363 and 10 more]; PSEN2 (BioGRID/HPRD) [PMID 10993067, 12297508, 15474363]; PSENEN (BIND/IntAct/DIP/BioGRID/HPRD) [PMID 12198112, 14572442, 15322109, 15890777, 16641999, 18201567 and 4 more]; PSIP1 (BioGRID) [PMID 22939629]; PTPRG (IntAct/BioGRID) [PMID 28514442]; PTPRO (BioGRID) [PMID 28675297]; RAB31 (BioGRID) [PMID 22939629]; RAD50 (BioGRID) [PMID 22939629]; RAP2A (IntAct/BioGRID) [PMID 28514442]; RBM25 (BioGRID) [PMID 22939629]; RCC1 (BioGRID) [PMID 22939629]; RCC2 (BioGRID) [PMID 22939629]; RET (BioGRID) [PMID 32062451]; RFC4 (BioGRID) [PMID 22939629]; RIGI (BioGRID) [PMID 32513696]; RNF4 (BioGRID) [PMID 29180619]; RPP38 (IntAct/BioGRID) [PMID 26496610]; RPS11 (BioGRID) [PMID 22939629]; RPS14 (BioGRID) [PMID 22939629]; RPS7 (BioGRID) [PMID 22939629].
NCSTN interacts with RRAS (IntAct/BioGRID) [PMID 28514442]; RRP7A (BioGRID) [PMID 22939629]; RRS1 (BioGRID) [PMID 22939629]; RSL1D1 (BioGRID) [PMID 22939629]; S100A9 (BioGRID) [PMID 22939629]; SAFB (BioGRID) [PMID 22939629]; SAP18 (BioGRID) [PMID 22939629]; SART1 (BioGRID) [PMID 22939629]; SCAMP3 (IntAct/BioGRID) [PMID 26496610]; SEPTIN2 (BioGRID) [PMID 22939629]; SEPTIN7 (BioGRID) [PMID 22939629]; SFXN1 (IntAct/BioGRID) [PMID 26496610]; SLC25A12 (IntAct/BioGRID) [PMID 26496610]; SLC25A5 (IntAct/BioGRID) [PMID 26496610]; SLC27A2 (BioGRID) [PMID 22939629]; SLC2A1 (IntAct/BioGRID) [PMID 26496610]; SLC2A3 (IntAct) [PMID 25893612]; SLC7A5 (IntAct/BioGRID) [PMID 26496610]; SMAD4 (BioGRID) [PMID 31932471]; SMARCA5 (BioGRID) [PMID 22939629]; SMARCB1 (BioGRID) [PMID 22939629]; SMARCC2 (BioGRID) [PMID 22939629]; SMU1 (BioGRID) [PMID 22939629]; SNRPD2 (BioGRID) [PMID 22939629]; SPP1 (BioGRID) [PMID 22779921].
NCSTN interacts with SPTLC1 (IntAct/BioGRID) [PMID 26496610]; SQOR (IntAct/BioGRID) [PMID 26496610]; SRC (IntAct/BioGRID) [PMID 28514442, 33961781]; SRPRB (IntAct/BioGRID) [PMID 26496610]; SRSF1 (BioGRID) [PMID 22939629]; SRSF10 (BioGRID) [PMID 22939629]; SRSF11 (BioGRID) [PMID 22939629]; SSRP1 (BioGRID) [PMID 22939629]; STXBP1 (IntAct) [PMID 25893612]; SUPT16H (BioGRID) [PMID 22939629]; SURF4 (BioGRID) [PMID 22939629]; SYNE3 (BioGRID) [PMID 34079125]; TAFA1 (BioGRID) [PMID 33961781]; TCTN3 (IntAct/BioGRID) [PMID 26496610]; TGOLN2 (IntAct/BioGRID) [PMID 18201567, 35696571]; THRAP3 (BioGRID) [PMID 22939629]; TIMM29 (IntAct/BioGRID) [PMID 26496610]; TMED10 (IntAct/HPRD) [PMID 16641999]; TMED2 (IntAct) [PMID 16641999]; TMEM106B (BioGRID) [PMID 33545068]; TMEM14B (BioGRID) [PMID 22939629]; TMPRSS11B (BioGRID) [PMID 34709727]; TOMM20 (IntAct/BioGRID) [PMID 26496610]; TOP1 (BioGRID) [PMID 22939629]; TOP2B (BioGRID) [PMID 22939629].
NCSTN interacts with TPBG (BioGRID) [PMID 22939629]; TRA2A (BioGRID) [PMID 22939629]; TRIM55 (BioGRID) [PMID 22939629]; TRIM67 (BioGRID) [PMID 36215168]; TRIP13 (IntAct/BioGRID) [PMID 26496610]; TRMT112 (BioGRID) [PMID 22939629]; TRMT6 (IntAct/BioGRID) [PMID 26496610]; TTI1 (IntAct/BioGRID) [PMID 26496610]; U2AF1 (BioGRID) [PMID 22939629]; USP11 (BioGRID) [PMID 36490346]; USP39 (BioGRID) [PMID 22939629]; UTP14A (BioGRID) [PMID 22939629]; VASN (IntAct/DIP/BioGRID) [PMID 18942891, 28514442, 33961781]; VIPR1 (BioGRID) [PMID 33961781]; WDR18 (BioGRID) [PMID 22939629]; WLS (IntAct/BioGRID) [PMID 26496610]; YES1 (IntAct/BioGRID) [PMID 28514442]; YIF1A (IntAct/BioGRID) [PMID 26496610]; ZC3H18 (BioGRID) [PMID 22939629]; ZRANB1 (BioGRID) [PMID 35944360].
NCSTN is in a complex with APH1A (IntAct/CORUM) [PMID 10206645, 12297508, 12740439, 12794186, 14681455, 15274632 and 5 more]; APH1B (IntAct/CORUM) [PMID 10206645, 14681455, 15274632, 15286082, 26280335]; BSG (CORUM) [PMID 15890777]; DLL1 (CORUM) [PMID 12794186]; PSEN1 (CORUM) [PMID 12297508, 12740439, 12794186, 15274632, 15286082, 15890777 and 2 more]; PSEN2 (CORUM) [PMID 12297508, 15286082]; PSENEN (IntAct/CORUM) [PMID 10206645, 12740439, 12794186, 14681455, 15274632, 15286082 and 4 more]; TMED10 (CORUM) [PMID 16641999].